Organism: Drosophila melanogaster
Source: FlyEnrichr library GO Biological Process GeneRIF
Set type: genes linked to the term through PubMed papers that mention both

Genes (13):
- Bub3 (Bub3)
- BubR1 (Bub1-related kinase)
- Cdk1 (Cyclin-dependent kinase 1)
- CycB3 (Cyclin B3)
- Mcm10 (Minichromosome maintenance 10)
- Mps1 (Monopolar spindle 1)
- nopo (no poles)
- p115 (p115)
- PolH (DNA polymerase eta)
- polo (polo)
- Pp1-87B (Protein phosphatase 1 at 87B)
- rod (rough deal)
- Su(var)205 (Suppressor of variegation 205)

Gene set: mitotic cell cycle checkpoint (GO:0007093)
